Organism: Aspergillus nidulans FGSC A4
Source: Gene Ontology annotations
Aspect: biological process
Evidence codes: IEA electronic annotation

Genes annotated directly (1):
- cdcA (phosphoprotein phosphatase CDC14): involved in, IEA

GO term: positive regulation of septation initiation signaling
Any process that activates or increases the frequency, rate or extent of septation initiation signaling.
Identifier: GO:0031031
Synonyms: positive regulation of septation initiation network; positive regulation of septation initiation signalling; up regulation of septation initiation signaling; up-regulation of septation initiation signaling; upregulation of septation initiation signaling
Parent terms: is a regulation of septation initiation signaling; is a positive regulation of small GTPase mediated signal transduction
Regulates: positively regulates septation initiation signaling
